SPOCK3
Homo sapiens, miEAA, NPInter mature

microRNAs (150):
hsa-miR-105-3p hsa-miR-1205 hsa-miR-1208 hsa-miR-122-3p hsa-miR-1224-3p hsa-miR-124-3p hsa-miR-1267 hsa-miR-1285-3p hsa-miR-129-2-3p hsa-miR-132-3p hsa-miR-136-3p hsa-miR-137-3p hsa-miR-138-2-3p hsa-miR-139-3p hsa-miR-148a-3p hsa-miR-1537-3p hsa-miR-155-3p hsa-miR-15a-3p hsa-miR-15b-3p hsa-miR-16-1-3p hsa-miR-181a-2-3p hsa-miR-181a-3p hsa-miR-181b-5p hsa-miR-181c-3p hsa-miR-181d-5p
hsa-miR-183-3p hsa-miR-187-3p hsa-miR-195-3p hsa-miR-19a-3p hsa-miR-19b-1-5p hsa-miR-19b-2-5p hsa-miR-200a-3p hsa-miR-200b-3p hsa-miR-203a-3p hsa-miR-2053 hsa-miR-2054 hsa-miR-21-3p hsa-miR-2116-3p hsa-miR-2117 hsa-miR-214-3p hsa-miR-218-1-3p hsa-miR-219a-2-3p hsa-miR-22-3p hsa-miR-221-3p hsa-miR-222-3p hsa-miR-223-3p hsa-miR-224-3p hsa-miR-2277-3p hsa-miR-302a-3p hsa-miR-302c-3p
hsa-miR-3065-3p hsa-miR-30a-3p hsa-miR-30b-3p hsa-miR-30c-1-3p hsa-miR-30d-3p hsa-miR-30e-3p hsa-miR-3115 hsa-miR-3140-3p hsa-miR-3143 hsa-miR-3145-3p hsa-miR-3146 hsa-miR-3149 hsa-miR-323b-3p hsa-miR-338-3p hsa-miR-340-3p hsa-miR-342-3p hsa-miR-345-5p hsa-miR-373-3p hsa-miR-376a-3p hsa-miR-376b-3p hsa-miR-378a-3p hsa-miR-411-3p hsa-miR-421 hsa-miR-424-3p hsa-miR-4262
hsa-miR-4263 hsa-miR-4272 hsa-miR-4282 hsa-miR-4291 hsa-miR-4301 hsa-miR-4302 hsa-miR-4315 hsa-miR-4321 hsa-miR-450a-5p hsa-miR-450b-3p hsa-miR-451a hsa-miR-466 hsa-miR-489-3p hsa-miR-491-3p hsa-miR-493-3p hsa-miR-495-3p hsa-miR-497-3p hsa-miR-505-3p hsa-miR-506-3p hsa-miR-513a-3p hsa-miR-518a-3p hsa-miR-520a-3p hsa-miR-520c-3p hsa-miR-520f-3p hsa-miR-522-3p
hsa-miR-525-3p hsa-miR-527 hsa-miR-543 hsa-miR-545-3p hsa-miR-548a-5p hsa-miR-548b-3p hsa-miR-548c-3p hsa-miR-548d-3p hsa-miR-548h-5p hsa-miR-548i hsa-miR-548j-5p hsa-miR-548k hsa-miR-548l hsa-miR-548v hsa-miR-548w hsa-miR-551b-3p hsa-miR-557 hsa-miR-559 hsa-miR-568 hsa-miR-569 hsa-miR-574-3p hsa-miR-576-3p hsa-miR-582-3p hsa-miR-587 hsa-miR-590-3p
hsa-miR-593-3p hsa-miR-595 hsa-miR-599 hsa-miR-601 hsa-miR-603 hsa-miR-612 hsa-miR-625-3p hsa-miR-627-5p hsa-miR-636 hsa-miR-640 hsa-miR-643 hsa-miR-645 hsa-miR-648 hsa-miR-653-5p hsa-miR-657 hsa-miR-6838-5p hsa-miR-7-1-3p hsa-miR-7-2-3p hsa-miR-761 hsa-miR-767-3p hsa-miR-875-3p hsa-miR-890 hsa-miR-922 hsa-miR-935 hsa-miR-942-5p
